Organism: Caenorhabditis elegans
Source: Gene Ontology annotations
Aspect: cellular component
Evidence codes: IBA biological aspect of ancestor; IEA electronic annotation

Genes annotated directly (4):
- egl-45: part of, IBA
- cif-1 (COP9/Signalosome and eIF3 complex-shared subunit 1): part of, IEA
- eif-3.I: part of, IBA
- eif-3.F: part of, IBA

GO term: eukaryotic translation initiation factor 3 complex, eIF3m
An eukaryotic translation initiation factor 3 complex that contains the PCI-domain protein eIF3m.
Identifier: GO:0071541
Synonyms: eIF3m-containing eukaryotic translation initiation factor 3 complex
Parent terms: is a eukaryotic translation initiation factor 3 complex
